# negative regulation of protein folding

Organism: Saccharomyces cerevisiae S288C
Source: Gene Ontology annotations
Aspect: biological process
Evidence codes: IMP mutant phenotype

Any process that stops, prevents or reduces the frequency, rate or extent of protein folding.

Genes annotated directly (1):
- PLP2 (Plp2p): involved in, IMP PMID:17429077

Identifier: GO:1903333
Synonyms: down regulation of protein folding; down-regulation of protein folding; downregulation of protein folding
Parent terms: is a negative regulation of cellular process; is a regulation of protein folding
Regulates: negatively regulates protein folding
